Organism: Homo sapiens
Source: Harmonizome dataset HPO Gene-Disease Associations
Set type: phenotype
Association: gene-phenotype associations by mapping disease genes to disease phenotypes
Measurement: association by data aggregation

Genes (85):
ANOS1, ARID1B, ATP7A, BMPR1B, CANT1, CCDC8, CHD7, CHRNG, CHSY1, COL11A2, COL1A2, COL2A1, CUL7, DOK7, DUSP6, EBP, ECEL1, EIF2AK3, EMG1, ERCC1, ERCC2, ERCC6, EZH2, FAM111A, FBLN1,
FEZF1, FGF17, FGF8, FGFR1, FGFR2, FGFR3, FLNA, FLNB, FLRT3, FNBP4, GDF5, HDAC6, HESX1, HOXA13, HOXD10, HS6ST1, IL17RD, KISS1R, LBR, LMBR1, LMNA, MAFB, MATN3, MIPOL1, MKKS,
MMP14, MMP2, MYBPC1, MYH3, NOG, NSMF, OBSL1, OFD1, PEX1, PHEX, PHGDH, POR, PROK2, PROKR2, PTH1R, RAPSN, SEMA3A, SETBP1, SLC2A10, SLC35D1, SLCO5A1, SMOC1, SOX10, SPRY4, SULF1,
TACR3, TNNI2, TNNT3, TPM2, VIPAS39, VPS33B, WDR11, WNT7A, WRN, ZMPSTE24

Gene set: abnormality of the tarsal bones
An abnormality of the tarsus are the cluster of seven bones in the foot between the tibia and fibula and the metatarsus, including the calcaneus (heel) bone and the talus (ankle) bone. (Human Phenotype Ontology, HP_0001850)
Link: http://compbio.charite.de/hpoweb/showterm?id=HP:0001850
